Gene list: colloid adenoma
Species: Homo sapiens
Database: Harmonizome dataset DISEASES Text-mining Gene-Disease Association Evidence Scores
Set type: disease
Association: gene-disease associations from automated text-mining of biomedical literature
Measurement: association by text-mining

Genes (7):
- NKX2-1 (NK2 homeobox 1)
- PPBP (pro-platelet basic protein)
- LGALS3 (galectin 3)
- KRT20 (keratin 20)
- TG (thyroglobulin)
- SMUG1 (single-strand-selective monofunctional uracil-DNA glycosylase 1)
- TP53 (tumor protein p53)
